TERF1 (Homo sapiens): relations recorded in curated interaction databases

TERF1 interacts with ABL1 (IntAct/BioGRID) [PMID 11375976]; ACAT2 (IntAct/BioGRID) [PMID 21044950]; ACD (IntAct/DIP/BioGRID/HPRD) [PMID 15231715, 15383534, 16880378, 26186194, 26496610, 28514442 and 1 more]; ACLY (BioGRID) [PMID 20811636]; ACOT7 (IntAct/BioGRID) [PMID 21044950]; ACTN1 (BioGRID) [PMID 20811636]; ACY1 (IntAct/BioGRID) [PMID 21044950]; AFAP1L2 (IntAct/BioGRID) [PMID 21044950]; AHCY (IntAct/BioGRID) [PMID 21044950]; AK1 (IntAct/BioGRID) [PMID 21044950]; AKR1A1 (IntAct/BioGRID) [PMID 21044950]; AKTIP (BioGRID) [PMID 26110528]; ALDOA (IntAct/BioGRID) [PMID 21044950]; AMPD2 (IntAct/BioGRID) [PMID 21044950]; AMPH (IntAct/BioGRID) [PMID 21044950]; ANXA2 (IntAct/BioGRID) [PMID 21044950]; ANXA5 (IntAct/BioGRID) [PMID 21044950]; ANXA8 (IntAct/BioGRID) [PMID 21044950]; ANXA8L1 (BioGRID) [PMID 21044950]; APEX1 (IntAct/BioGRID) [PMID 21044950]; ARHGDIA (IntAct/BioGRID) [PMID 21044950]; ARHGEF18 (BioGRID) [PMID 20811636]; ARHGEF3 (IntAct/BioGRID) [PMID 32296183]; ARPP21 (IntAct/BioGRID) [PMID 21044950]; ASS1 (IntAct/BioGRID) [PMID 21044950].
TERF1 interacts with ATM (IntAct/DIP/BioGRID/HPRD) [PMID 11375976, 15314656, 18160036]; ATN1 (BioGRID) [PMID 20811636]; BAG3 (BioGRID) [PMID 20811636]; BAIAP2L1 (BioGRID) [PMID 20811636]; BARD1 (BioGRID) [PMID 28030839]; BCAP31 (IntAct) [PMID 21044950]; BCL7B (IntAct/BioGRID) [PMID 21044950]; BIN2 (IntAct/BioGRID) [PMID 21044950]; BLM (IntAct/BioGRID/HPRD) [PMID 15229185]; BMP2K (BioGRID) [PMID 20811636]; BRAF (IntAct/BioGRID) [PMID 20936779]; BRCA1 (IntAct/BioGRID) [PMID 19797051, 29656893, 34112789]; BRWD3 (IntAct/BioGRID) [PMID 26496610]; BTRC (BioGRID) [PMID 23583392]; C12orf43 (IntAct/BioGRID) [PMID 21044950]; C1orf35 (IntAct/BioGRID) [PMID 21044950]; CALD1 (IntAct/BioGRID) [PMID 21044950]; CAPNS1 (IntAct/BioGRID/HPRD) [PMID 16169070]; CASP6 (IntAct) [PMID 32814053]; CASP7 (IntAct/BioGRID) [PMID 21044950]; CASS4 (IntAct) [PMID 31413325]; CCDC9 (IntAct/BioGRID) [PMID 21044950]; CCNT1 (BioGRID) [PMID 20811636]; CDC37 (BioGRID) [PMID 20811636]; CDC6 (BioGRID) [PMID 18761675].
TERF1 interacts with CDK1 (BioGRID) [PMID 18625707]; CDK13 (BioGRID) [PMID 20811636]; CDK9 (BioGRID) [PMID 20811636]; CENPF (BioGRID) [PMID 20811636]; CEP85 (IntAct/BioGRID) [PMID 21044950]; CFAP58 (BioGRID) [PMID 20811636]; CFL1 (IntAct/BioGRID) [PMID 21044950]; CHD8 (BioGRID) [PMID 20811636]; CKB (IntAct/BioGRID) [PMID 21044950]; CLK3 (BioGRID) [PMID 20811636]; CLPB (IntAct) [PMID 28642151]; CORO1B (IntAct/BioGRID) [PMID 21044950]; CPNE3 (IntAct/BioGRID) [PMID 21044950]; CRYBB1 (IntAct/BioGRID) [PMID 21044950]; CRYM (IntAct/BioGRID) [PMID 21044950]; CSNK2A2 (BioGRID) [PMID 20811636]; CSNK2B (BioGRID) [PMID 20811636]; CYFIP1 (BioGRID) [PMID 20811636]; DBN1 (IntAct/BioGRID) [PMID 21044950]; DBNL (IntAct/BioGRID) [PMID 21044950]; DCLRE1B (IntAct/BioGRID) [PMID 16730175, 26496610]; DCX (IntAct/BioGRID) [PMID 21044950]; DDB1 (BioGRID) [PMID 20811636]; DDB2 (BioGRID) [PMID 35190564]; DDX19B (IntAct/BioGRID) [PMID 21044950].
TERF1 interacts with DDX21 (IntAct/BioGRID) [PMID 21044950]; DDX23 (IntAct/BioGRID) [PMID 21044950]; DDX24 (IntAct/BioGRID) [PMID 21044950]; DDX39A (IntAct/BioGRID) [PMID 21044950]; DLG5 (IntAct/BioGRID/HPRD) [PMID 16169070]; DMD (BioGRID) [PMID 20811636]; DMWD (IntAct) [PMID 32814053]; DNAAF11 (IntAct/BioGRID) [PMID 32296183]; DNAJB1 (IntAct/BioGRID) [PMID 21044950]; DNPH1 (IntAct/BioGRID) [PMID 21044950]; DOCK2 (BioGRID) [PMID 20811636]; DPP3 (IntAct/BioGRID) [PMID 21044950]; DPYSL3 (IntAct/BioGRID) [PMID 21044950]; DST (BioGRID) [PMID 20811636]; EEF1D (IntAct/BioGRID) [PMID 21044950]; EIF4B (IntAct/BioGRID) [PMID 21044950]; ENO2 (IntAct/BioGRID) [PMID 21044950]; EP300 (BioGRID) [PMID 23307557]; EPB41L1 (IntAct/BioGRID) [PMID 21044950]; EPHX2 (IntAct/BioGRID) [PMID 21044950]; EVL (IntAct/BioGRID) [PMID 21044950]; FANCD2 (BioGRID) [PMID 19129235, 21314979]; FBP1 (IntAct/BioGRID) [PMID 21044950]; FBXO21 (BioGRID) [PMID 20811636]; FBXO4 (IntAct/BioGRID/HPRD) [PMID 16275645, 19487455, 20159592, 20181953, 24019069, 24389012 and 2 more].
TERF1 interacts with FEN1 (BioGRID) [PMID 21044950]; FES (IntAct/BioGRID) [PMID 21044950]; FGFR3 (IntAct) [PMID 32814053]; FKBP8 (IntAct/BioGRID) [PMID 21044950]; FOXJ3 (BioGRID) [PMID 20811636]; FOXM1 (IntAct/BioGRID) [PMID 26496610]; FZR1 (BioGRID) [PMID 33306668]; GAMT (IntAct/BioGRID) [PMID 21044950]; GANAB (BioGRID) [PMID 20811636]; GAPDH (IntAct/BioGRID) [PMID 21044950]; GIT1 (IntAct/BioGRID/HPRD) [PMID 16169070]; GLE1 (IntAct) [PMID 32814053]; GNL3 (BioGRID) [PMID 17000763, 19487455]; GNL3L (BioGRID) [PMID 19487455]; GNMT (IntAct/BioGRID) [PMID 21044950]; GRIN2C (IntAct) [PMID 32814053]; GRPEL1 (BioGRID) [PMID 20811636]; GSN (IntAct) [PMID 32814053]; GSS (IntAct/BioGRID) [PMID 21044950]; GTF2A2 (BioGRID) [PMID 20811636]; H1-1 (IntAct/BioGRID) [PMID 21044950]; H4C1 (BioGRID) [PMID 30804502]; H4C11 (BioGRID) [PMID 30804502]; H4C12 (BioGRID) [PMID 30804502]; H4C13 (BioGRID) [PMID 30804502].
TERF1 interacts with H4C14 (BioGRID) [PMID 30804502]; H4C15 (BioGRID) [PMID 30804502]; H4C16 (BioGRID) [PMID 30804502]; H4C2 (BioGRID) [PMID 30804502]; H4C3 (BioGRID) [PMID 30804502]; H4C4 (BioGRID) [PMID 30804502]; H4C5 (BioGRID) [PMID 30804502]; H4C6 (BioGRID) [PMID 30804502]; H4C8 (BioGRID) [PMID 30804502]; H4C9 (BioGRID) [PMID 30804502]; HCLS1 (IntAct/BioGRID) [PMID 21044950]; HDGFL2 (IntAct/BioGRID) [PMID 21044950]; HEXIM1 (IntAct/BioGRID) [PMID 21044950]; HEXIM2 (IntAct/BioGRID) [PMID 21044950]; HGD (IntAct/BioGRID) [PMID 21044950]; HIP1 (IntAct) [PMID 32814053]; HMGN3 (IntAct/BioGRID) [PMID 21044950]; HMGN4 (IntAct/BioGRID) [PMID 21044950]; HMOX1 (IntAct/BioGRID) [PMID 21044950]; HMOX2 (IntAct) [PMID 32814053]; HNMT (IntAct/BioGRID) [PMID 21044950]; HOXA3 (IntAct/BioGRID) [PMID 21044950]; HRAS (IntAct) [PMID 32814053]; HSP90AA1 (IntAct/BioGRID) [PMID 26496610]; HSP90AB1 (IntAct/BioGRID) [PMID 21044950].
TERF1 interacts with HSP90AB2P (BioGRID) [PMID 20811636]; HSP90B1 (BioGRID) [PMID 20811636]; HSPA4 (BioGRID) [PMID 20811636]; HSPA6 (IntAct/BioGRID) [PMID 21044950]; HSPH1 (BioGRID) [PMID 20811636]; IDH3A (BioGRID) [PMID 20811636]; IFI27L1 (BioGRID) [PMID 33961781]; IPO5 (IntAct/BioGRID) [PMID 21044950]; IRF9 (HPRD) [PMID 16169070]; IRS4 (BioGRID) [PMID 20811636]; JSRP1 (IntAct/BioGRID) [PMID 21044950]; KCTD15 (BioGRID) [PMID 20811636]; KCTD7 (IntAct/BioGRID) [PMID 32296183]; KDM1A (IntAct/BioGRID) [PMID 23455924]; KEAP1 (IntAct/BioGRID) [PMID 21044950]; KIAA1549 (BioGRID) [PMID 20936779]; KIFBP (IntAct/BioGRID) [PMID 21044950]; KLHDC4 (IntAct/BioGRID) [PMID 21044950]; KPNA2 (BioGRID) [PMID 20811636]; KPNB1 (BioGRID/HPRD) [PMID 12135354, 20811636]; LAMP2 (IntAct) [PMID 32814053]; LARP7 (BioGRID) [PMID 20811636]; LASP1 (IntAct/BioGRID) [PMID 21044950]; LDHA (IntAct/BioGRID) [PMID 21044950]; LDHB (IntAct/BioGRID) [PMID 21044950].
TERF1 interacts with LINC02910 (BioGRID) [PMID 33961781]; LMNA (IntAct) [PMID 32814053]; LPP (BioGRID) [PMID 20634563]; LRSAM1 (IntAct/BioGRID) [PMID 21044950]; LYAR (IntAct/BioGRID) [PMID 21044950]; MACROD2 (BioGRID) [PMID 20811636]; MAP4 (IntAct/BioGRID) [PMID 21044950]; MAP7 (IntAct/BioGRID) [PMID 21044950]; MAPK12 (IntAct/BioGRID) [PMID 21044950]; MAPRE1 (IntAct/BioGRID/HPRD) [PMID 11701125, 11943150]; MCCC2 (BioGRID) [PMID 20811636]; MCM2 (IntAct/BioGRID) [PMID 21044950]; MCM7 (BioGRID) [PMID 20811636]; MDC1 (IntAct/BioGRID) [PMID 29656893]; MDH1 (IntAct/BioGRID) [PMID 21044950]; MISP (IntAct/BioGRID) [PMID 32296183]; MRPS9 (IntAct/BioGRID) [PMID 26496610]; MSN (IntAct/BioGRID) [PMID 21044950]; MT1X (IntAct/BioGRID) [PMID 21044950]; MTOR (BioGRID) [PMID 18160036]; MVK (IntAct/BioGRID) [PMID 21044950]; MYH9 (BioGRID) [PMID 20811636]; NAGK (IntAct/BioGRID) [PMID 28514442, 33961781]; NAP1L1 (IntAct/BioGRID) [PMID 21044950]; NBN (BioGRID/HPRD) [PMID 10913111].
TERF1 interacts with NCAPH2 (BioGRID) [PMID 31026066]; NEFL (IntAct/BioGRID) [PMID 21044950]; NEK7 (BioGRID) [PMID 28216227]; NEXMIF (BioGRID) [PMID 20811636]; NF2 (IntAct) [PMID 32814053]; NME1 (IntAct/BioGRID/HPRD) [PMID 9480811, 11701125]; NME2 (BIND/HPRD) [PMID 9480811]; NOL12 (IntAct/BioGRID) [PMID 21044950]; NOL3 (IntAct/BioGRID) [PMID 21044950]; NR4A1 (IntAct) [PMID 20195357]; NRIP1 (IntAct) [PMID 35914814]; NUB1 (IntAct/BioGRID) [PMID 27214791]; NUDCD2 (IntAct/BioGRID) [PMID 21044950]; NUDT14 (IntAct/BioGRID) [PMID 21044950]; NUMA1 (IntAct/BioGRID) [PMID 21044950]; NXNL1 (IntAct/BioGRID) [PMID 21044950]; OCM2 (IntAct/BioGRID) [PMID 21044950]; OGFR (IntAct/BioGRID) [PMID 21044950]; OGT (BioGRID) [PMID 32994395]; OPTN (IntAct) [PMID 32814053]; ORC2 (IntAct) [PMID 16799465]; PA2G4 (IntAct/BioGRID) [PMID 21044950]; PABPC4 (BioGRID) [PMID 20811636]; PACSIN2 (IntAct/BioGRID) [PMID 21044950]; PAFAH1B3 (IntAct/BioGRID) [PMID 21044950].
TERF1 interacts with PAGE2 (IntAct/BioGRID) [PMID 21044950]; PAICS (IntAct/BioGRID) [PMID 21044950]; PAK4 (IntAct/BioGRID) [PMID 21044950]; PCLAF (IntAct/BioGRID) [PMID 32296183]; PCMT1 (BioGRID) [PMID 20811636]; PCP4 (IntAct/BioGRID) [PMID 21044950]; PEPD (IntAct/BioGRID) [PMID 21044950]; PFKP (IntAct/BioGRID) [PMID 21044950]; PFN2 (IntAct/BioGRID/HPRD) [PMID 16169070]; PGD (IntAct/BioGRID) [PMID 21044950]; PGLS (IntAct/BioGRID) [PMID 21044950]; PGM1 (IntAct/BioGRID) [PMID 21044950]; PGM2 (IntAct/BioGRID) [PMID 21044950]; PINX1 (IntAct/BioGRID/HPRD) [PMID 11701125, 19164295, 21044950, 26186194, 27214791, 28514442 and 1 more]; PKM (IntAct/BioGRID) [PMID 21044950]; PLK1 (BioGRID) [PMID 18625707]; PLOD1 (BioGRID) [PMID 20811636]; PLOD2 (BioGRID) [PMID 20811636]; PNMT (IntAct/BioGRID) [PMID 21044950]; POT1 (IntAct/DIP/BioGRID/HPRD) [PMID 12768206, 15231715, 15383534, 16880378, 20811636, 26186194 and 3 more]; PPM1G (IntAct/BioGRID) [PMID 21044950]; PPP2CA (BioGRID) [PMID 20811636]; PPP2CB (BioGRID) [PMID 20811636]; PRDX1 (IntAct/BioGRID) [PMID 21044950]; PRDX4 (BioGRID) [PMID 20811636].
TERF1 interacts with PRDX6 (IntAct/BioGRID) [PMID 21044950]; PRKCB (IntAct/BioGRID) [PMID 21044950]; PRKDC (BioGRID) [PMID 18160036]; PRMT1 (BioGRID) [PMID 19596784]; PRMT5 (BioGRID) [PMID 20811636]; PRPS1L1 (BioGRID) [PMID 20811636]; PSMA2 (BioGRID) [PMID 20811636]; PSMA7 (BioGRID) [PMID 20811636]; PSMB5 (BioGRID) [PMID 20811636]; PSMD4 (BioGRID) [PMID 27214791]; PTMA (IntAct/BioGRID) [PMID 21044950]; PTPN5 (IntAct/BioGRID) [PMID 21044950]; RAD50 (BioGRID) [PMID 20811636]; RALGAPA1 (BioGRID) [PMID 20811636]; RAN (IntAct) [PMID 32814053]; RASGEF1C (BioGRID) [PMID 20811636]; RBM15B (BioGRID) [PMID 20811636]; RBM33 (BioGRID) [PMID 20811636]; RBMY1A1 (IntAct/BioGRID) [PMID 21044950]; RECQL4 (IntAct/BioGRID) [PMID 21044950]; RIC8A (IntAct/BioGRID/HPRD) [PMID 16169070]; RING1 (BioGRID) [PMID 20811636]; RLIM (BioGRID) [PMID 19164295]; RNF10 (IntAct/BioGRID) [PMID 21044950]; RNF2 (BioGRID) [PMID 20811636].
TERF1 interacts with RNF40 (BioGRID) [PMID 20811636]; RPAP3 (IntAct/BioGRID) [PMID 21044950]; RPL19 (IntAct/BioGRID) [PMID 21044950]; RPL7A (BioGRID) [PMID 33961781]; RPS16 (BioGRID) [PMID 20811636]; RPS2 (BioGRID) [PMID 20811636]; RPS7 (BioGRID) [PMID 20811636]; RPS8 (BioGRID) [PMID 20811636]; RSBN1L (BioGRID) [PMID 20811636]; RTN3 (IntAct/BioGRID) [PMID 21044950]; RTN4 (IntAct/BioGRID) [PMID 21044950]; RUSF1 (BioGRID) [PMID 33961781]; RYR2 (BioGRID) [PMID 20811636]; S100A7 (BioGRID) [PMID 20811636]; S100A8 (BioGRID) [PMID 20811636]; SALL1 (BioGRID/HPRD) [PMID 11751684]; SAP30BP (BioGRID) [PMID 20811636]; SARS1 (IntAct/BioGRID) [PMID 21044950]; SBDS (IntAct/BioGRID) [PMID 21044950]; SEC16A (BioGRID) [PMID 20811636]; SENP8 (BioGRID) [PMID 27214791]; SET (IntAct/BioGRID) [PMID 21044950]; SH3BP1 (IntAct/BioGRID) [PMID 21044950]; SH3GL2 (IntAct/BioGRID) [PMID 21044950]; SH3GL3 (IntAct/BioGRID/HPRD) [PMID 16169070].
TERF1 interacts with SH3GLB1 (IntAct) [PMID 32814053]; SHFL (IntAct/BioGRID) [PMID 21044950]; SIRPD (IntAct/BioGRID) [PMID 21044950]; SKP1 (BioGRID) [PMID 20181953]; SLX4IP (BioGRID) [PMID 34187905]; SMAD2 (IntAct) [PMID 20195357]; SMAD9 (BIND/IntAct/BioGRID/HPRD) [PMID 15231748]; SMARCC2 (IntAct/BioGRID) [PMID 21044950]; SNCG (IntAct/BioGRID) [PMID 21044950]; SOAT1 (IntAct/BioGRID) [PMID 21044950]; SP100 (IntAct/BioGRID) [PMID 21044950]; SPRED1 (IntAct) [PMID 32814053]; SPTAN1 (BioGRID) [PMID 20811636]; SRM (IntAct/BioGRID) [PMID 21044950]; SRSF6 (IntAct/BioGRID) [PMID 21044950]; STAG1 (IntAct/BioGRID) [PMID 17962804]; STIP1 (IntAct) [PMID 32814053]; STN1 (IntAct) [PMID 19854130]; STUB1 (IntAct/BioGRID) [PMID 20811636, 21044950]; SULT1C2 (IntAct/BioGRID) [PMID 21044950]; SUPT5H (IntAct/BioGRID) [PMID 21044950]; SYK (IntAct/BioGRID) [PMID 21044950]; SYNE1 (BioGRID) [PMID 20811636]; SYNE2 (BioGRID) [PMID 20811636]; TAF2 (BioGRID) [PMID 20811636].
TERF1 interacts with TALDO1 (IntAct/BioGRID) [PMID 21044950]; TBC1D10A (IntAct/BioGRID) [PMID 21044950]; TBCD (IntAct/BioGRID) [PMID 21044950]; TBL1X (IntAct/BioGRID) [PMID 21044950]; TBPL1 (BioGRID) [PMID 20811636]; TBX1 (BioGRID) [PMID 20811636]; TCIRG1 (IntAct/BioGRID) [PMID 21988832]; TDRD6 (BioGRID) [PMID 20811636]; TERB1 (IntAct) [PMID 29083416]; TERF2 (IntAct/DIP/BioGRID/HPRD) [PMID 15316005, 15383534, 16880378, 20811636]; TERF2IP (BIND/IntAct/DIP/BioGRID/HPRD) [PMID 15316005, 15383534, 16880378, 26186194, 26496610, 33961781]; TERT (BioGRID) [PMID 19487455]; THG1L (IntAct/BioGRID) [PMID 21044950]; THOC2 (IntAct/BioGRID) [PMID 26496610]; TINAG (HPRD) [PMID 10581025]; TINF2 (BIND/IntAct/DIP/BioGRID/HPRD) [PMID 10581025, 11701125, 15133513, 15181449, 15231715, 15316005 and 14 more]; TKT (IntAct/BioGRID) [PMID 21044950]; TMSB10 (IntAct/BioGRID) [PMID 21044950]; TMSB4Y (IntAct/BioGRID) [PMID 21044950]; TNKS (IntAct/BioGRID/HPRD) [PMID 9822378, 11739745, 11802774, 11854288, 12080061, 15133513 and 9 more]; TNKS2 (IntAct/BioGRID/HPRD) [PMID 10988299, 11454873, 11739745, 11802774, 12080061, 22153077 and 3 more]; TNPO2 (IntAct/BioGRID) [PMID 21044950]; TOMM34 (IntAct/BioGRID) [PMID 21044950]; TOX4 (BioGRID) [PMID 20811636]; TP53BP1 (IntAct/BioGRID) [PMID 29656893].
TERF1 interacts with TPI1 (IntAct/BioGRID) [PMID 21044950]; TRIM16 (IntAct/BioGRID) [PMID 21044950]; TRIOBP (IntAct) [PMID 17629495]; TRIP10 (IntAct/BioGRID) [PMID 21044950]; TRMT1 (IntAct/BioGRID) [PMID 21044950]; TRPC5 (BioGRID) [PMID 20811636]; TUBB2A (IntAct/BioGRID) [PMID 21044950]; TUBB3 (IntAct/BioGRID) [PMID 21044950]; TUBB4B (IntAct/BioGRID) [PMID 21044950]; U2AF1 (BioGRID) [PMID 24389012]; U2AF2 (BioGRID) [PMID 24389012]; UBE2M (BioGRID) [PMID 27214791]; UBQLN1 (IntAct) [PMID 32814053]; USP9X (BioGRID) [PMID 20811636]; UTP14A (IntAct/BioGRID/HPRD) [PMID 16169070]; UTRN (BioGRID) [PMID 20811636]; WARS1 (IntAct/BioGRID) [PMID 21044950]; WDR4 (IntAct/BioGRID) [PMID 21044950]; WFS1 (IntAct/BioGRID) [PMID 21044950]; XPO1 (IntAct/BioGRID) [PMID 26496610]; XRCC5 (BioGRID) [PMID 20811636]; XRN2 (BioGRID) [PMID 34112789]; YWHAG (IntAct/BioGRID) [PMID 20936779, 21044950]; YY1 (BioGRID) [PMID 20811636]; ZBTB16 (IntAct/BioGRID/HPRD) [PMID 16169070].
TERF1 interacts with ZC3H18 (IntAct/BioGRID) [PMID 21044950]; ZC3HAV1L (BioGRID) [PMID 20811636]; ZFP36L1 (IntAct/BioGRID) [PMID 21044950]; ZHX1 (IntAct/BioGRID) [PMID 16169070]; ZNF281 (BioGRID) [PMID 20811636]; ZNF790 (IntAct/BioGRID) [PMID 21044950]; ZRANB1 (BioGRID) [PMID 35944360].
TERF1 is in a complex with ACD (IntAct/CORUM) [PMID 14681455, 15181449, 15231715, 15316005, 15383534, 20125188 and 4 more]; POT1 (IntAct/CORUM) [PMID 14681455, 15181449, 15231715, 15316005, 15383534, 20125188 and 4 more]; RAD50 (CORUM) [PMID 15316005]; TERF2 (IntAct/CORUM) [PMID 14681455, 15181449, 15316005, 15383534, 20125188, 21346783 and 3 more]; TERF2IP (IntAct/CORUM) [PMID 14681455, 15181449, 15316005, 15383534, 20125188, 21346783 and 3 more]; TINF2 (IntAct/CORUM) [PMID 14681455, 15133513, 15181449, 15231715, 15316005, 15383534 and 5 more]; TNKS (CORUM) [PMID 12080061, 15133513, 15316005]; TNKS2 (CORUM) [PMID 12080061].